microRNA set: Highly expressed in Mesangial cell
Species: Rattus norvegicus
Database: miEAA, Cellular miRNAome Highly expressed mature

microRNAs (14):
- rno-let-7c-5p
- rno-let-7f-5p
- rno-miR-100-5p
- rno-miR-10a-5p
- rno-miR-10b-5p
- rno-miR-143-3p
- rno-miR-191a-5p
- rno-miR-21-5p
- rno-miR-22-3p
- rno-miR-222-3p
- rno-miR-27a-3p
- rno-miR-30a-5p
- rno-miR-92a-3p
- rno-miR-99b-5p
